Disease: peroxisome biogenesis disorder 11B
Species: Saccharomyces cerevisiae S288C
Database: Alliance of Genome Resources disease annotations
Description: A peroxisomal biogenesis disorder that is characterized by the overlapping phenotypes of neonatal adrenoleukodystrophy and infantile Refsum disease and that has material basis in homozygous mutation in the PEX13 gene on chromosome 2p15.
Identifier: DOID:0081439
Synonyms: PBD11B
Parent terms: is a autosomal recessive disease; is a peroxisomal biogenesis disorder
Evidence codes: IEA electronic annotation

Associated genes (1):
- PEX13 (peroxin PEX13): implicated via orthology, IEA based on PEX13 (Hsa)
